phosphatidylethanolamine biosynthetic process
Homo sapiens, Harmonizome dataset GO Biological Process Annotations 2025

The chemical reactions and pathways resulting in the formation of phosphatidylethanolamine, any of a class of glycerophospholipids in which a phosphatidyl group is esterified to the hydroxyl group of ethanolamine. (Gene Ontology, GO_0006646)

Link: http://amigo.geneontology.org/amigo/term/GO:0006646
Set type: biological process
Association: gene-biological process associations from curated gene annotations
Measurement: association by literature curation

Genes (9):
ALOX15, CEPT1, CHKA, CHKB, ETNK1, ETNK2, PCYT2, PISD, SELENOI
